microRNA set: AQP11
Species: Homo sapiens
Database: miEAA, NPInter mature

microRNAs (4):
hsa-miR-216a-3p hsa-miR-3681-3p hsa-miR-27b-3p hsa-miR-144-3p
